Organism: Danio rerio
Source: Gene Ontology annotations
Aspect: molecular function
Evidence codes: IBA biological aspect of ancestor; IEA electronic annotation

Genes annotated directly (3):
- plxnb1b (plexin b1b): enables, IEA
- plxnb2a.3 (plexin b2a, tandem duplicate 3): enables, IEA
- plxnb2b (plexin b2b): enables, IEA

Genes annotated directly: enables, IEA; IBA (8):
plxna4, plxnb1a, plxnb3, plxna2, plxna1a, plxnc1, plxna3, nrp1a

GO term: semaphorin receptor activity
Combining with a semaphorin, and transmitting the signal from one side of the membrane to the other to initiate a change in cell activity.
Identifier: GO:0017154
Parent terms: is a transmembrane signaling receptor activity
